Gene set: TG(20:5(5Z,8Z,11Z,14Z,17Z)/22:5(7Z,10Z,13Z,16Z,19Z)/22:5(7Z,10Z,13Z,16Z,19Z))
Species: Homo sapiens
Database: Harmonizome dataset HMDB Metabolites of Enzymes
Link: http://www.hmdb.ca/metabolites/HMDB55794
Set type: metabolite
Association: protein-metabolite associations by manual literature curation
Measurement: association by literature curation

Genes (34):
LIPG APOA1 MGLL APOA5 MOGAT2 DGAT1 MOGAT3 CPT1A LIPC PNLIPRP1 APOE APOA4 CES1 CPT2 PLB1 PNLIPRP2 PNLIP P4HB APOC3 PNPLA3 CETP SLC27A1 DGAT2 LIPA MTTP
CEL APOB LPL LIPE PNPLA4 CPT1B MOGAT1 LIPF CD36
